# Charcot-Marie-Tooth disease type 4F ORPHA:99952

Organism: Homo sapiens
Source: Enrichr library Orphanet Augmented 2021
Set type: genes associated with a disease
Resource: http://www.orphadata.org/

Genes (101):
PRR12, SNRNP70, SBF1, SIX5, LTBP4, MAP3K10, ERF, HSF1, ZNF282, INPPL1, REXO1, UPF1, GLIS2, ABL1, PRKCSH, PNPLA6, ZNF512B, SCRIB, SENP3, CACTIN, ALX3, NACC1, STRN4, BTBD2, MAP2K2,
AP2A1, INTS1, ZNF628, ZDHHC8, PKN1, ZSWIM9, DVL2, TAB1, U2AF2, ANO8, LLGL1, SCAF1, LONP1, ZNF777, RFNG, PRRC2A, EVI5L, SCYL1, ARFGAP1, TAOK2, PPP1R12C, SYMPK, PKD1, RAB11FIP3, MTA1,
WIZ, STK11, SF3A2, BAHD1, RABL6, DAPK3, ZNF865, NCKAP5L, SLC12A4, LZTS2, MLLT1, PTDSS2, ZNF653, CIC, NELFB, CPSF1, TSPAN4, XAB2, PKD1P1, ZNF205, SEMA6C, ZC3H7B, FBXL19, PRX, NEURL4,
CIZ1, TELO2, CUL7, ZNF768, CEP131, POLRMT, SPINDOC, TRIM28, ZBTB12, PLEKHM2, ANAPC2, BAG6, CENPB, SLC2A4RG, DCAF15, SLC4A2, IRF2BP1, RPS6KA4, TPRN, PLCB3, EEF2, DMPK, TRAF7, CARM1, DVL1,
INO80E
